# udp-galactose:beta-n-acetylglucosamine beta-1,3-galactosyltransferase activity

Organism: Homo sapiens
Source: Harmonizome dataset GO Molecular Function Annotations
Set type: molecular function
Association: gene-molecular function associations from curated gene annotations
Measurement: association by literature curation

Catalysis of the reaction: UDP-galactose + N-acetylglucosamine = galactose-beta-1,3-N-acetylglucosamine + UDP. (Gene Ontology, GO_0008499)

Genes (7):
B3GAT1 B3GALT6 B3GALNT1 B3GALT2 B3GALT4 B3GALT5 B3GALT1

Link: http://amigo.geneontology.org/amigo/term/GO:0008499
